Factor: ZNF576 (zinc finger protein 576)
Species: Homo sapiens
Database: ChIP-Atlas target genes
Method: ChIP-seq peaks within 1 kb of the transcription start site, averaged over public experiments; at most 1,000 genes are listed

Genes ranked by mean peak score (1000):
HEATR5A, NPAS4, TRPV2, MORF4L2, XKR7, IQSEC3, SRXN1, HTR1A, MTRNR2L2, DNM2, RBM17, HTR5A, CEACAM1, RANBP3, TSHR, CARD9, MTRNR2L8, CD58, GINM1, RAB37, CHGB, CNEP1R1, VARS1, SPIN2B, NONO,
GCFC2, FRG1, CPLX2, PUS7L, IRAK4, HECTD1, SGK1, RBM28, H4C12, PCNA, DHDDS, LEMD3, STX16, PTPN9, HEMK2, MED23, LHFPL5, INSM2, IKZF3, DTD2, ABCC6, PEX3, API5, ADAT2, KDM3A,
KATNA1, ENOSF1, DYNC1LI2, HEBP2, DNAH10, CCNL1, PMS2, AIMP2, E2F6, PGRMC2, GLRA1, CELSR3, SLC7A6OS, PRMT7, STX18, CDC16, CRNKL1, CFAP61, MIPOL1, FANCL, HSD3B7, WDR36, RFC1, TMEM106B, LYST,
LRRC36, KCTD19, ZNF292, PHF10, SLC35B4, MRPL44, TAP1, PSMB9, UNC80, TRIM44, WASHC2C, UBE2Q1, NHLRC1, H4C3, PLEKHM3, EMC8, COX4I1, RNF130, MRPL17, DDX1, NOL7, SNRPB2, RMND5A, SPAG16, FAM227B,
DTWD1, ZNF337, SEC23A, NME1-NME2, NME1, NDUFAF5, GTF2H2, ESF1, ZNF843, MRTFB, ATP5F1E, LRRC59, WTAP, SOD2, PTP4A2, GTF2H2C, EIF2B3, XYLB, CEP295, AATF, ZBTB45, VPS16, PCED1A, GOPC, MTF2,
ANKRD36C, DCAF10, TUBGCP3, TIGD1, INTS12, GSTCD, EIF4E2, LTBR, CCNC, CDIP1, ZSCAN30, ANKRD36, EBAG9, TP53I3, TMEM230, SRSF1, NOC3L, PIGF, LUC7L, CRIPT, COPS7B, TMEM18, RBM45, THOC3, ZFP1,
PSMD6, LDAH, OGDHL, DHRS4, USPL1, NUF2, NBPF1, HMGB1, ODC1, MFAP3, IPO4, FAM114A2, DYNLT2, SCFD1, MRPL21, IGHMBP2, ERMARD, VDAC2, MRPL45, EIF3F, CMTR2, GOSR2, UBE2D3, GTF3C3, COX18,
ANKRD36B, NRL, DHRS4L2, DCAF11, SPOP, NEURL2, GTF2H2C_2, EIF2D, CTSA, AGPS, HDAC4, ACTR3, RPS7, OLA1, NOP14, MIA2, HDAC2, GRK4, FITM2, AIP, WFDC3, DNTTIP1, DNAH14, AP3S2, UTP11,
MAPK8IP2, ZNF23, CLK1, TTPAL, SF3A3, RTF2, RABGGTA, ZSCAN29, TUBGCP4, MOB4, RBKS, PYURF, PIGY, NUP153, HERC3, EVI5, BABAM2, TRIM37, OPA1, VRK2, TM9SF1, NAA20, PBLD, HNRNPH3, DCP1A,
TCAIM, SECISBP2L, LTV1, DPY19L4, ASCC1, ANAPC16, SCAF11, ZCCHC7, H4C11, BRMS1L, EPM2A, RAD50, C15orf40, DUS2, DDX28, THG1L, TBC1D32, SLC25A21, RAD54L2, NANP, POLR3E, LOC112694756, SRP54, SNRPB, ZC3H6,
MPHOSPH10, MCEE, CISD2, CDK5RAP1, ZFYVE27, DNAJC10, ABCF1, TMEM186, TEFM, RWDD1, PMM2, PHF20, MARCHF7, HBQ1, EFTUD2, CDC73, DNAAF19, XXYLT1, TRMT61B, TOX4, TCFL5, RAB2B, POLE4, METTL9, FAM133B,
DYNLRB2, DPP8, COMMD2, CISD1, SCAND1, PHF3, GDAP1L1, MED31, C17orf100, ALKBH3, MXD1, GMCL1, CDK5RAP3, ABCA3, ZNF638, ZSWIM7, WDR35, TTC19, PRKAR1A, MMAA, ARHGAP5, TSN, NDUFS3, KBTBD4, KAAG1,
DCDC2, TDP2, ACOT13, TMEM169, SLC25A13, PET117, PECR, MRPL39, LMCD1, KAT14, C15orf61, UBAP2L, SUGP2, PTPRS, LATS1, KCNK12, LTAP1, ARMC6, COMMD9, ATP5MC3, NTSR2, EXOC2, COCH, UNC50, GCA,
GARS1, COA5, USP40, SLC25A36, PPP1R3C, CEP85L, C10orf88, SEC62, SAYSD1, RRN3, VTA1, PTPN4, NMBR, FKBP7, MARCHF4, FAM177A1, POLR2J3, C14orf119, ACIN1, CPPED1, H3C3, TINF2, TASOR, PMVK, ZKSCAN8,
MTIF2, LUC7L2, SNX5, PSME3, MGME1, LAMTOR5, CPE, C6orf136, YAE1, RPL5, PSMF1, EIF2S2, CRLS1, AKAP19, SLC44A1, SLC35A3, PSMD3, GNPDA2, SMARCAL1, BCL7C, MRM3, MFF, GTF2A1, GLOD4, CNTLN,
MTERF1, MBIP, GTF3C4, DDX31, ACYP2, ZNF165, THUMPD2, SMPDL3A, MSL2, GOLIM4, AMZ2, HARS2, HARS1, FBXO33, WDR43, EXD1, EPHA4, CHP1, TMEM101, NDUFA12, MRPL53, PTDSS1, PHF1, MTERF3, UGGT1,
MAPK1IP1L, ABT1, ZNF425, ZNF398, YTHDC1, XKR9, LACTB2, FAM185A, SDHAF3, RSPH4A, LRP2BP, EPHA10, ANKRD37, TRIP4, NBN, IRF9, SAR1B, RABL2B, GNAI3, GDAP1, RNASEH1, CERS6, BLOC1S5, RAB18, NXT1,
GPN1, DNASE1, DDX19B, CCDC121, RBM12, CPNE1, CCDC83, PNPT1, CREBZF, SRRM3, SHQ1, GATAD2A, EXD2, COPS6, SRSF7, ROMO1, NFS1, NAGK, KCTD13, ATP5MC2, TXNDC15, DNAH7, RIMOC1, TMEM14A, TMA16,
SRSF11, LRRC40, CTNNB1, CCDC59, APPBP2, TCF12, SUV39H2, RBM7, PRKRA, PJVK, HPS5, GTF2H1, C11orf71, BIRC6, DSTYK, CUL9, PIK3R3, L3HYPDH, JKAMP, ITPRID2, DUS4L-BCAP29, DUS4L, COG5, CNTRL, C5,
WASHC4, SPATC1L, KAT5, GINS1, ZDHHC17, USP14, RPL37A, RPL31, PRORP, PPP2R3C, PDCD6IP, MRPL40, KANSL3, HIRA, ZFPM1, UQCRC1, TTC32, STT3B, RBM18, NUCLEOLIN, NCAPG, MRRF, HSPE1-MOB4, HSPE1, HSPD1,
H1-2, RPP38, RPS15A, PRR3, GNL1, FTCDNL1, PEX39, RALGAPA1, PTRHD1, MRPS23, EAPP, CEP85, CENPO, BUD13, TFB1M, PCIF1, NUBP1, PPP1CB, MANBAL, HPCA, FNTA, FAM149B1, ECD, SLC25A46, COPS8,
ZNF180, THAP5, PALB2, HEATR3, FAM3C, EDEM2, DNAJB9, DCTN5, USP4, REXO5, ERI2, ADRM1, ADGRG6, SLC35F5, H4C15, H4C14, GMNN, BAG2, XRN2, PLD6, KIF2A, CCDC92B, PSMD7, H3C2, ESCO1,
DHX40, ARL6IP1, ZNF891, ZNF10, TPGS2, PEDS1-UBE2V1, PEDS1, NCOA3, L1CAM, ANKEF1, VPS29, UBE2E3, TBC1D19, RAD9B, ORC2, GABRA5, CRBN, CCT2, ATXN2L, AHCTF1, CDKN2B, BARHL1, AGBL3, ZCCHC3, POLI,
OSBPL8, NUP107, MRPL38, DNMT3A, CNBP, ZSCAN26, RIF1, PDE4A, MSH5, KCTD5, EEA1, UGP2, TMEM242, STAT1, NME6, MRPL27, LONP2, HAUS4, EME1, ABCC11, TBCD, MTX2, MRPS5, KLHL8, MRNIP,
DNAJC6, ALG1, SNRPD1, SLF2, H4C2, FAM228B, DNAJC27, CKLF-CMTM1, CKLF, ASPH, ASNSD1, ASDURF, ASCC3, AHI1, ZNF451, UBE3D, FUCA2, FAN1, EEF1AKMT2, CEBPZ, CCDC146, VPS13B, SPG11, SLC35B3, RNF6,
BCAT1, SH2B1, RGPD8, RGPD6, RGPD5, REL, PSMD14, PPIG, QTMAN, FUS, FBXO4, DIMT1, ZNF501, RBSN, RANBP2, NSG2, MTHFD2L, EFCAB13, TATDN3, TASP1, PSMG2, PRMT2, PPP1R11, NSL1, GORASP2,
DYNC1I2, CEP76, CACTIN, PKP4, HUS1, CCDC150, BMS1, SUMO1, SF3B5, NPHP1, LCA5, FMNL3, CHD1, ZNG1E, ZNG1C, UBR2, THNSL1, PCID2, IARS1, CUL4A, TMEM127, NOL10, NDUFS7, MCAT, CIAO1,
TRPC4AP, ETNK1, ERI1, CHN1, CFL2, WDR70, SRSF2, NUP50, MYH7B, MFSD11, GSS, ZNF248, TTC4, TOB1, RIOK1, NADK2, KNOP1, HINT3, GTF2IRD2B, CAGE1, BRIX1, SNRNP200, PPA2, NET1, LRRD1,
G2E3, DARS1, CDK19, MRTO4, MRPL3, JMJD1C, EMC1, ZBTB9, TTC8, COMMD1, ACTR5, TENT4A, DCP1B, CHEK1, CCDC34, TAF5, SRCAP, SLC6A9, MRS2, LOC730183, KIAA1586, EIF3CL, EIF3C, CCDC88A, CBFB,
C19orf53, STMN3, SECISBP2, FAM234B, CACUL1, ZNF383, MRPS31, ITFG2, RBM43, PPM1D, MVK, LSM2, KRR1, KLHL11, HBS1L, CYCS, AGGF1, WASHC2A, RLF, RAMAC, COX16, ACSL3, VPS37A, SLC35A1, RRM2B,
METTL8, LRP6, ETAA1, DCAF17, CRB1, CNOT7, SURF6, SUMF1, SEH1L, RMDN2, SDHAF4, PPM1H, MC1R, LUC7L3, INTS2, GOT2, FIGNL1, COQ9, CIAPIN1, AP1G2, IFT70A, TRAF6, RAG1, MYNN, MNAT1,
DDX18, TRIM26, SLC30A6, MDN1, MAK16, LMAN1, KPNA2, GDI2, ERCC3, CBX1, SNAP25, SIKE1, RNF146, RBMXL1, PRMT3, MEMO1, KYAT3, HM13, FER, DST, BEND6, SCGN, NFYC, MET, FBXW2,
BHLHA15, ANKHD1-EIF4EBP3, ANKHD1, AHCYL1, SULT6B1, STK4, SGO2, SETDB1, PDSS2, LONP1, H4C4, FSIP2, ERLEC1, CEBPZOS, ZNG1F, CATSPERD, ASB3, ANKAR, UCKL1, SUCLA2, STX6, RAE1, PELI1, PC, NCK1,
DDX42, CPQ, CCDC47, RPIA, RBBP6, ELP1, CETN3, CASC3, ABITRAM, ZNF133, STEAP2, STAM2, PDXDC1, PANK2, NUP160, MRPS35, H4C5, EXOC5, AURKAIP1, AP5M1, TPRKB, RBL1, PARG, MRPS7, GGA3,
TPD52L1, MDP1, KCTD3, FAM161B, EXOSC6, COQ6, CAT, BLOC1S6, SNF8, SMIM15, RPUSD4, MTMR2, LCMT2, HEXA, FARSB, SIRAL1, MAPDA, ACOX3, THTPA, STAG1, POLR1B, MRPL58, KDM5A, DNAJB12, CEP192,
CCDC77, TSGA10, SSR3, SLC25A40, SEC31A, NABP1, DBF4, COA7, C2orf15, USP42, RSPH3, NOP9, DHRS1, DCPS, ARL14EP, FAABTP, PREPL, FAM120B, CAMKMT, NUS1, KDM8, ESYT3, CTR9, BTG1, UBFD1,
STT3A, RCBTB2, PSMA6, ERCC5, EPB41L4B, EARS2, DNAJC9, ZSCAN9, VCPKMT, PLS1, H2BC17, H2AC17, CCT8, ARFGAP3, ZNF343, TUBE1, TM2D3, HASPIN, FMO4, FAM229B, ATG10, ZNF148, VPS33A, TMX4, MITD1,
MED15, ATP5PO, VPS52, RPS18, PIKFYVE, PDP2, CENPW, ZNG1B, C2orf42, KICS2, ALDH3A2, NOLC1, LRIF1, LDHA, KIFAP3, DRG2, DMAP1, CEP63, CDCA7, ANAPC13, TMEM41A, TMEM231, SSNA1, PINX1, DDX56,
CWC25, BPHL, ANAPC2, WDR27, RPTOR, RNF227, PGM2, MMADHC, HEATR1, DSP, CZIB, C6orf120, YTHDF3, WDHD1, SOCS4, RNF212B, P4HA1, ISOC1, ERLIN2, DNAJC11, BBS5, ZNF76, ZNF212, THADA, SRP19,
DSTN, DNAJC25-GNG10, DNAJC25, C9orf40, BFSP1, ZC3H8, USP39, PUM2, PMS1, ORMDL1, NUP54, HNRNPD, FOXN2, FANCA, CTCF, CALM2, ZNF2, THUMPD3, TANK, RAB5IF, PARL, NDUFC2-KCTD14, NDUFC2, ESD, XRCC2
